Organism: Schizosaccharomyces pombe
Source: Gene Ontology annotations
Aspect: molecular function
Evidence codes: IEA electronic annotation

Genes annotated directly (2):
- arg3: enables, IEA
- ura1: enables, IEA

GO term: carboxyl- or carbamoyltransferase activity
Catalysis of the transfer of a carboxyl- or carbamoyl group from one compound (donor) to another (acceptor).
Identifier: GO:0016743
Synonyms: carboxyl- and carbamoyltransferase activity
Parent terms: is a transferase activity, transferring one-carbon groups
Child terms with annotated genes: aspartate carbamoyltransferase activity (1); ornithine carbamoyltransferase activity (1)
